mitotic metaphase
Danio rerio, ZFIN single-gene phenotypes, by affected structure or process

The cell cycle phase, following prophase, during which chromosomes become aligned on the equatorial plate of the cell as part of a mitotic cell cycle.

Identifier: GO:0000089
Parent terms: is a metaphase; part of mitotic M phase
Aspect: biological process

Genes whose perturbation gives this phenotype (1):
- mcm3l (MCM3 minichromosome maintenance deficient 3 (S. cerevisiae), like): (process quality) mcm3l<p10umal/p10umal> ZDB-PUB-200422-61
